Organism: Xenopus tropicalis
Source: Gene Ontology annotations
Aspect: molecular function
Evidence codes: IBA biological aspect of ancestor; IEA electronic annotation

Genes annotated directly (2):
- nmt2 (N-myristoyltransferase 2): enables, IEA; IBA
- nmt1 (N-myristoyltransferase 1): enables, IEA; IBA

GO term: glycylpeptide N-tetradecanoyltransferase activity
Catalysis of the reaction: tetradecanoyl-CoA + glycyl-peptide = CoA + N-tetradecanoylglycyl-peptide.
Identifier: GO:0004379
Synonyms: N-myristoyltransferase activity
Parent terms: is a myristoyltransferase activity
